# protein localization to paranode region of axon (GO:0002175)

Organism: Mus musculus
Source: miEAA, GO Annotations indirect mature

microRNAs (6):
- mmu-miR-15a-5p
- mmu-miR-758-3p
- mmu-miR-297a-5p
- mmu-miR-590-3p
- mmu-miR-324-3p
- mmu-miR-541-5p
